Organism: Homo sapiens
Source: miEAA, GO Annotations indirect mature

microRNAs (2):
hsa-miR-150-5p, hsa-miR-335-5p

microRNA set: leukocyte homeostasis (GO:0001776)
